# Adipose-L2-hMes2

Organism: Homo sapiens
Source: Enrichr library Azimuth 2023
Set type: marker genes of a cell type
Resource: https://azimuth.hubmapconsortium.org/

Genes (9):
- AP000561.1
- COL8A1 (collagen type VIII alpha 1 chain)
- GALNT15 (polypeptide N-acetylgalactosaminyltransferase 15)
- LINC02360 (long independently transcribed non-coding RNA 2360)
- LSAMP (limbic system associated membrane protein)
- NALF1 (NALCN channel auxiliary factor 1)
- PDZRN4 (PDZ domain containing ring finger 4)
- PKHD1L1 (PKHD1 like 1)
- TRPM3 (transient receptor potential cation channel subfamily M member 3)
